Disease: congenital variant of Rett syndrome
Species: Rattus norvegicus
Database: Alliance of Genome Resources disease annotations
Description: A pervasive developmental disorder characterized by microcephaly, developmental delay, severe cognitive disabilities, early-onset dyskinesia and hyperkinetic movements, stereotypies, epilepsy, and cerebral malformation that has material basis in heterozygous mutation in the FOXG1 gene on chromosome 14q13, encoding forkhead box protein G1.
Identifier: DOID:0070657
Synonyms: atypical Rett syndrome; FOXG1 DISORDER; FOXG1-RELATED CONDITION; FOXG1-RELATED DISORDERS; FOXG1 syndrome; Rett syndrome, congenital variant
Parent terms: is a autosomal dominant disease; is a pervasive developmental disorder; is a Rett syndrome
Evidence codes: IEA electronic annotation

Associated genes (1):
- Foxg1 (forkhead box G1): implicated via orthology, IEA based on FOXG1 (Hsa), Foxg1 (Mmu)
